N4BP3
Homo sapiens, Harmonizome dataset Pathway Commons Protein-Protein Interactions

NEDD4 binding protein 3.  (NCBI Entrez Gene Database, 23138)

Link: http://www.ncbi.nlm.nih.gov/gene/23138
Set type: interacting protein
Association: protein-protein associations from low-throughput or high-throughput protein-protein interaction data
Measurement: association by data aggregation

Genes (41):
FECH, PSMD7, CALM1, VAPA, NUP153, PLK1, UCHL3, PSMD6, RGPD6, ATP6AP2, VAPB, MYO1A, SYTL4, NEURL4, NEDD4, APBA2, PSMD12, ACADM, POLDIP3, GPT2, SMURF2, PSMD11, RFC3, RFC2, PLEC,
RFC4, MAP7D1, LRRC59, ZNF770, MYO1C, HERC2, PLEKHA7, RAD17, USP20, SUN2, ECI2, EIF3C, UBC, YWHAG, EIF3E, ATAD3B
